# Diabetes Mellitus, Experimental

Organism: Homo sapiens
Source: DisGeNET, all sources
Class: Experimental Model of Disease

Score 0.3 or more (108):
ADRA1A ADRB3 FAS ATP2A2 ATP2A3 BAX BCL2 BCL2L1 BDKRB1 CASP3 CAT CAV1 CYBA CYBB CYP1A1 ACE EDN1 FOXO3 GCK GPX1 GSR HMOX1 ICAM1 IFNG IGF1
IL1B IL6 INSR PDX1 IRS1 KCNJ11 LEP MMP9 MPO NOS2 NOS3 PCK1 PCSK2 PKLR PPARG PRKCD PTGS2 RELA CX3CL1 SLC2A2 SLC2A4 SLC9A3 SOD1 SOD2 SREBF1
TGFB1 TIMP1 TNF TNFRSF1A TP53 UCP2 VEGFA AOC3 IRS2 PPARGC1A SIRT1 FGF21 ACOX1 AGT STS ATF3 CAV3 CD68 CHRM2 CPT1A CPT1B NQO1 ESRRA ACSL1 GPD2
HK1 HSD11B1 IAPP ID1 LEPR MAP3K5 MFGE8 MMP2 MT-CO2 MT-ND1 NEUROD1 NKX6-1 SERPINE1 PAX6 PDK4 PFKM PPARA PRKCA PRKCE REN S100A6 CCL20 SLC9A1 SNAP25 TIMP2
YWHAH S1PR4 AIFM1 S1PR2 S1PR5 GPAM ACOT1 NCF1

Score 0.1 to 0.3 (414):
AANAT, ABAT, AOC1, ACAA1, ACHE, ACP5, ADA, ADCYAP1, ADK, ADM, ADORA1, ADORA2A, ADRB1, ADSL, AGER, AGTR2, AKT1, ALAD, ALAS1, ALDOB, AKR1B1, ANGPT1, ANGPT2, ANXA1, ANXA2,
APOA1, APOB, APOE, APRT, FASLG, AQP1, AQP2, AQP4, AR, ARG1, ARG2, RHOA, BMAL1, ASS1, SERPINC1, ATP2A1, ATP4B, ATP5F1A, ATP5F1B, ATP5PF, KIF1A, BAD, BCHE, BCKDHA, BCKDHB,
HCN2, BDH1, BDKRB2, BDNF, BGLAP, BMPR2, CAD, CALCA, CALD1, CASP1, CASP6, CASP8, CASP9, CASQ1, CASR, CBR1, CCK, CCKBR, CCNA2, CCNB1, CCND3, CCNT1, CD36, ENTPD1, CD40LG,
CDK9, CDKN1A, CEL, CTSC, CLU, CLPS, CMA1, CCR5, ABCC2, CNR1, COMT, CP, CPS1, CRH, CRP, CCN2, CTSB, CTSL, CX3CR1, CYP2B6, CYP2E1, CYP3A5, CYP4A11, CYP11A1, CYP11B1,
CYP19A1, CYP27B1, DBH, DCN, DEFB1, CFD, DHODH, DRD1, DRD2, DUSP1, ECE1, EDNRA, EEF2, EGFR, ELN, ENO2, SLC29A1, EP300, EPO, EPOR, ERCC1, ERCC4, ESR1, ETS1, EZH2,
F7, FABP4, FABP3, ACSL3, FBN1, FGA, FGF2, FLT1, FN1, MTOR, G6PC1, G6PD, SLC37A4, GABBR1, GAPDH, GATA4, GC, GCG, GCNT1, GFPT1, GGT1, GH1, GHR, GHRH, GHRHR,
GHSR, GIP, GIPR, GJA1, GJA5, GJB2, GLP1R, GLRX, GNAT1, UTS2R, GPX3, GRIN2B, NR3C1, GSK3A, GSTA4, GUK1, HADH, HDAC1, HDAC2, HGF, HIF1A, HMBS, HMGB1, HMGCL, HMGCR,
HMGCS1, HMGCS2, FOXA2, FOXA3, HNF4A, HNRNPA2B1, HNRNPK, HP, HPRT1, HRAS, HSP90AA1, HSPD1, HSPG2, HTR2A, TNC, IDE, IFNAR1, IGF1R, IGF2, IGFBP3, IKBKB, IL1A, IL2, IL2RA, IL4,
IL10, IL17A, ITGA3, ITGB1, ITGB3, JAK3, KCNA2, KCNA5, KCNMA1, KCNMB1, KCNN4, KDR, KHK, KIF5B, KLK1, LCN2, LCT, LDLR, LGALS3, LIPC, FADS1, LPL, LRP2, LTBP1, SMAD1,
MAPT, MAS1, MBP, MDM2, MEF2A, MEF2C, MET, MMP1, MT-CYB, MTHFR, MTR, MYC, NCF2, NDUFS2, NDUFS3, NEFM, NEFH, NFE2L2, NFKB2, NFKBIA, NGF, NGFR, NOS1, NPY, NPPA,
NPPB, NPY1R, NPY2R, NT5E, NTRK1, NTRK3, OGG1, OPRK1, OPRM1, OTC, OXCT1, FURIN, PC, PCSK1, PDE3A, PDGFB, PDGFRB, ENPP2, PDYN, PECAM1, SERPINF1, PFAS, PGF, ABCB1, ABCB4,
PHKA1, PIK3R1, PLCB3, PLCG1, PNMT, POLG, PPARD, PPAT, PRKCB, PRKCI, PRKG1, MAPK1, MAPK3, MAP2K3, MAP2K6, PSMB9, PTGS1, PYGM, QDPR, RAP1B, RASGRF1, REG1A, GRK1, RPE65, RYR2,
S100B, SCP2, CCL2, CXCL12, SI, SLC2A1, SLC2A3, SLC8A1, SLC22A1, SLC22A2, SMARCA4, SMPD1, SORD, SOX2, SPP1, SSTR1, SSTR2, SSTR3, SSTR5, STAR, STAT1, STAT3, STAT5B, TERT, TF,
TGFB2, TH, THBS1, TJP1, TLR2, TLR4, TPI1, TRPC1, TSC2, TXN, TXNRD1, UCP3, UGT2B17, UMOD, UCK2, UMPS, VCAM1, VDAC1, VLDLR, VWF, XDH, SOAT2, OGT, PRKRA, TP63,
PDE5A, BECN1, ABCC3, TNFSF10, GMPS, SOCS3, RGN, SLC28A2, ADIPOQ, ABCG2, LITAF, H6PD, ISG15, HDAC4, TOMM70, MFN2, NR1I3, NR1H4, KCNE2, ABCC9, PTPRU, NAMPT, RAMP2, PEMT, TOMM40,
TIMM44, ATP5PD, ATG7, TXNRD2, TXNIP, GJB6, ACOT2, CAPN10, TREX2, SCAP, LPIN1, ACSL6, TXN2, CACNG4, NPC1L1, NOX4, F11R, GAL, UCHL5, GHRL, SLC38A2, TWNK, WDR35, HCN3, ACE2,
SLC28A3, ABCG5, ABCG8, AACS, ADIPOR2, KMT5C, GALP, ADSS1, GJD3, ACMSD, UPRT, CRTC2, GNAT3, HCN1

UMLS: C0011853
